Phenotype: abnormal myocardial fiber calcium currents
Species: Mus musculus
Database: Mouse Genome Informatics, Mammalian Phenotype annotations of single-gene genotypes
Description: any anomaly in the electrical currents produced by cardiac calcium ion channels, typically measured using  whole-cell patch-clamp techniques
Identifier: MP:0020346
Synonyms: abnormal cardiomyocyte calcium currents
Parent terms: is a abnormal myocardial fiber currents

Genes whose perturbation gives this phenotype (3):
- Rem1 (rad and gem related GTP binding protein 1): Rem1<tm1Jsat>/Rem1<tm1Jsat> PMID:22854599
- Ryr2 (ryanodine receptor 2, cardiac): Ryr2<em1Swch>/Ryr2<+> PMID:33536282
- Xirp1 (xin actin-binding repeat containing 1): Xirp1<tm1Jl>/Xirp1<tm1Jl> PMID:17766470
